Organism: Homo sapiens
Source: DGIdb

Targets (4):
- AR (androgen receptor): DTC
- ITGAL (integrin subunit alpha L): NCI
- NR3C1 (nuclear receptor subfamily 3 group C member 1): agonist; ChEMBL, GuideToPharmacology
- NPSR1 (neuropeptide S receptor 1): DTC

Compound: CLOBETASOL PROPIONATE
